Organism: Pseudomonas aeruginosa PAO1
Source: Gene Ontology annotations
Aspect: biological process
Evidence codes: IBA biological aspect of ancestor; IDA direct assay; IEA electronic annotation; IMP mutant phenotype

Genes annotated directly (7):
- bolA (morphogene protein BolA): involved in, IBA
- fleQ (transcriptional regulator FleQ): involved in, IDA PMID:9287015
- PA0484 (hypothetical protein): involved in, IBA
- PA1009 (hypothetical protein): involved in, IBA
- PA3174 (transcriptional regulator): involved in, IDA PMID:22225844; IEA
- rpoC (DNA-directed RNA polymerase subunit beta'): involved in, IEA; IBA
- vfr (cAMP-regulatory protein): involved in, IMP PMID:9190808

Genes annotated directly: involved in, IEA (317):
metR, PA1397, PA4499, PA1627, PA1128, gpuR, PA3804, PA4021, PA1109, PA0056, gfnR, glmR, PA3458, PA2100, PA0268, PA3398, PA1261, PA0491, ohrR, PA2312, PA4902, PA2299, eraR, PA2681, PA0708,
PA1067, PA3433, PA1879, PA1785, PA0275, PA1235, PA4288, PA1884, PA3122, PA0535, PA3895, arsR, PA5403, PA2556, PA5179, PA0279, PA1015, PA1374, PA0601, hupB, PA0181, PA3260, PA3599, PA5324, PA0218,
PA4074, PA5293, PA4914, PA1826, PA1607, PA2115, PA4165, PA1853, PA1570, PA2359, PA2718, dnr, dhcR, PA4184, PA2899, iscR, PA3067, PA2846, PA0123, cysB, PA3249, PA2551, PA2758, PA3776, PA2489,
PA4120, PA2316, rocA1, PA5382, PA2534, greA, PA4174, PA3596, PA1312, PA1738, PA3711, PA4341, qscR, PA1603, PA2785, PA1413, PA2547, glcC, PA4094, PA2488, PA2834, PA2123, PA0116, xylS, PA1269,
PA3689, PA3927, PA0248, PA1142, PA0253, PA1759, PA2780, oxyR, PA5301, PA1335, PA3898, PA2879, PA0163, PA2921, PA1760, PA2588, PA4185, PA0236, PA2704, PA0533, PA2802, PA3771, PA3322, PA2838, PA3341,
rtcR, PA5342, PA0233, PA0784, PA0477, PA2577, PA0448, PA3782, PA2469, PA5525, PA3423, PA4987, erdR, PA3508, PA1663, PA4769, cbrB, PA2056, gbuR, PA5085, PA5506, PA3056, PA2376, PA0528, PA4135,
greB, PA1599, PA2096, PA2276, PA0864, PA2447, PA4674, PA1223, PA2930, PA1201, PA4659, PA4354, PA0272, PA1184, PA0547, PA4077, PA2267, PA4070, PA1196, PA0564, PA1619, PA2383, PA0191, PA3714, PA3321,
PA2511, PA5218, PA2281, PA2897, glnK, PA2877, PA3220, PA3215, PA1380, PA1484, PA3420, rpoB, mtlR, PA1399, PA1359, PA2497, mifR, PA3932, rpoZ, rpoA, PA2028, PA1526, phhR, PA3845, PA1145,
bfiR, PA1490, rbsR, PA0217, PA5283, PA1850, PA2332, PA2047, PA3135, PA4906, PA2917, PA0121, cynR, PA1347, PA3995, PA5032, PA0739, PA2076, PA0701, PA2417, PA2591, PA4436, PA1309, PA0207, PA4080,
PA1961, PA0815, ospR, PA3381, PA2334, PA2082, PA5431, PA1467, ada, PA5189, PA0791, PA1520, PA1141, PA4508, PA2848, PA4806, PA1182, PA0032, PA0120, PA1630, PA1285, fruR, ntrC, PA3269, PA0906,
PA4784, PA5438, PA3045, pcaQ, PA3594, PA2665, pruR, pcaR, PA4989, PA0479, PA1945, PA0942, PA1653, PA1138, PA3124, PA2449, PA3965, PA3830, PA4169, PA0816, PA2713, chpD, PA3778, PA5157, PA2692,
PA2032, acoR, PA3757, PA2737, PA0225, PA4132, spoOJ, PA4787, bexR, PA4145, PA3225, PA4157, PA1229, PA3094, PA2696, PA3027, PA5437, PA3921, PA2601, PA0159, PA1136, PA2354, PA1328, PA2206, PA0877,
narL, PA0048, catR, PA3565, PA0306, liuR, PA5428, PA0797, PA2121, PA1859, PA1264, PA5029, PA5116, lrp, PA2010, PA0876, PA2005

Further genes annotated to more specific terms (30):
algU femI fliA foxI fpvI nusA nusB nusG PA0149 PA0472 PA1300 PA1351 PA1363 PA2050 PA2093 PA2896 PA3285 PA3410 PA3899 PA4877 PA4896 pvdS rho rnk rpoD
rpoH rpoN rpoS sigX vreI

GO term: DNA-templated transcription
The synthesis of an RNA transcript from a DNA template.
Identifier: GO:0006351
Synonyms: DNA-dependent transcription; transcription, DNA-dependent; transcription, DNA-templated
Parent terms: is a RNA biosynthetic process; part of gene expression
Child terms with annotated genes: DNA-templated transcription initiation (27); DNA-templated transcription termination (5); DNA-templated transcription elongation (5)
